Organism: Homo sapiens
Source: Harmonizome dataset TISSUES Text-mining Tissue Protein Expression Evidence Scores
Set type: tissue
Association: protein-tissue associations from automated text-mining of biomedical literature
Measurement: association by text-mining

Genes (764):
VEGFA, NOS3, ANGPT1, HBA1, FLT1, HBA2, ACE, EDN1, KDR, ANGPT2, CDH5, DLL4, KNG1, VEGFC, REN, ALB, VWF, EDNRA, ICAM1, CD34, VCAM1, EFNB2, SELE, FGF2, F3,
PDE5A, DECR1, GPANK1, COL18A1, AKT1, HIF1A, CALCA, TIE1, NDP, TAC1, INS, FN1, SELP, NPR1, NOTCH1, PGF, CYBA, GUCY2C, NPPA, NOX4, TNF, NPY, RTN4R, ADM, NRP1,
MMP9, PDGFB, THBS1, SOD2, LYVE1, ESAM, ENG, NOX1, MMP2, PDGFRB, PROX1, THBD, PLAT, NR3C2, FLT4, CXCL12, APOE, VEGFB, TGFB1, PTGS2, RGS5, CD248, EPHB4, SOX18, PLG,
PPARG, BMPR2, PDPN, CAV1, EPHX2, MBTPS1, NPS, HMOX1, EGFL7, CLDN5, F8, PTGIR, FZD4, ANTXR1, CCL2, VIP, SELL, SOD3, CRP, NPPC, TYMP, AVP, ESR1, TSPAN12, MCAM,
UTS2, PLXND1, ROBO4, NOTCH4, CD44, ANPEP, GJA4, IL1B, ACVRL1, ADGRA2, PROM1, AGTR1, AGER, EGFR, GLB1, JAG1, TAGLN, IGF1, APLNR, RAC3, CALCRL, RAC1, PTGIS, CAT, FGF1,
SERPINE1, OCLN, TH, ACE2, MTOR, KLF2, EDN3, ITGAM, NES, NMRK2, S1PR1, AGT, CRIM1, EPHA2, GJA1, TSPO, ELN, NRP2, DNTT, LDLR, CASP3, MME, HEY2, RHOJ, CA9,
NPPB, CADM1, PLAU, FGFR1, NPR3, ITGAV, CYP11B2, FOLH1, PLVAP, LEP, ESR2, CDH13, PPP1R12A, GFAP, F2R, SRC, SLC2A1, ATR, IL6, ITGA4, GJA5, LRP5, PROCR, CSN3, PCNA,
MMP1, CCN2, TNFRSF11B, CA4, SEBOX, EGR1, TIMP1, UTS2R, BMP4, PPARA, NT5E, NOX5, VEGFD, TNC, MGP, FUS, CLEC14A, ANGPTL1, IGHV3-30, EDA, GATA2, TBX18, MPO, MYOCD, GJC1,
PRKG1, ENTPD1, HEY1, PDGFRA, MMP14, AOC3, TNFSF15, TNFRSF1B, ALPL, PF4, BMP2, ALPG, NOS2, TFPI, ALPP, CSRP2, FOXF1, HABP2, ECE1, PDGFC, ANG, F7, CD4, TP53, GCG,
SHH, PLPP3, LMO2, AKR1B1, LAMB2, TLR4, AQP1, AGTRAP, AGTR2, RAMP1, NOS1, MYH11, PTH, TRPV1, EDN2, SHC2, BUD23, SPP1, FBN1, CD68, ADM2, SST, CXCL10, HPSE, ZNF408,
CXCL8, WNT7B, SELPLG, COL15A1, SOX17, JUN, PIGF, ENPP2, SIRT1, PTGDS, GUSB, CITED2, SLC39A8, UNC5B, TBXAS1, EMILIN1, NOTCH3, CTSS, POMC, GJB6, DPP4, HADHB, ERBB2, EDNRB, BEND3,
GPER1, PTGS1, CALM2, CALM3, CALM1, ARHGEF12, FBLN5, DNAH8, RAMP2, KCNJ8, TIMP2, CMA1, GIPC1, F2, SCARB1, CALD1, ZFPM2, CRIP2, SRF, TPSG1, NME7, SDC2, EPHB1, ANXA5, SMUG1,
PINX1, ICAM2, DBH, NGF, GATA5, ENOX1, GAL, SLC38A5, HMOX2, LOX, ITGA2B, OTULIN, KCNQ5, CXCL9, PTEN, CXCL1, SRY, INSR, AHSG, ID1, BMPER, FOXC2, SLC18A3, HSD11B2, GNRH1,
SERPINC1, MLX, SEMA3E, NFE2L2, TJP1, HBEGF, EFNA1, FGFR2, CYP2J2, PLA2G1B, GPR55, PPIG, S100A8, THBS2, CBS, GCH1, KL, C5AR1, EPOR, TBXA2R, RUNX1, TGFB2, MNX1, RETN, HSP90AA1,
OLR1, AQP4, GAS6, MADCAM1, TACR1, STAT3, ADRA1B, FILIP1L, RET, ADRA1D, EPO, TAF8, MB, SMAD2, CPB2, IL1A, CST3, PTHLH, EPHA6, TAP1, ESM1, MET, CD36, TFE3, MMP3,
SPRY1, NR1H4, SYP, ARAP1, ACHE, GPX1, IGFBP1, PCLAF, CX3CR1, CCL5, PANX1, CCN1, SPARC, PTGES, ADCY2, EPAS1, BGN, PRM3, KPNA6, RAC2, S1PR3, UTP15, UCN, LDB2, COL4A2,
THY1, DUOX1, CHRFAM7A, S100A4, PROS1, APOH, ATP6AP2, NID1, ETV2, VEZF1, CDH2, ADRA1A, SCARB2, FGF23, SOX9, ADO, FRG1, ADAMTS1, ASB4, CLEC1B, CCL21, COL4A1, RASL12, TRPV4, TNFSF10,
MRI1, VCAN, ADORA2B, NTS, PDGFD, HMGB1, CD40LG, OGT, MAPK3, WNT2, TGFBR2, OR1L1, PEX6, CD163, MAPKAPK5, CD40, S100A10, RAMP3, VASP, SEMA3A, FOXP2, BDKRB1, MLANA, TRPM4, HMGCR,
IGFBP3, CDC42, SMPD1, TXN, BIRC5, NTN4, TCTN1, CDH1, SMAD5, HSD11B1, BAX, APP, VHL, S100A9, GHRL, FTH1, CYSLTR2, ZMPSTE24, BEND5, CSRP1, DPCD, PDE4A, ETS1, BTNL2, ABCG2,
DLL1, PROC, TGM2, EFNB1, CHAT, CRH, FOS, FASLG, GRP, ANXA1, DUOX2, WLS, MSX2, AAAS, WNT1, FTL, EML1, CYP26C1, CALU, ITGA2, S100A12, DDIAS, COL4A3, DIP2A, MMP7,
RICTOR, GLMN, MMP19, ADAMTS13, TYRO3, CTNNA2, GPX5, ANGPTL4, PXN, TNFRSF1A, SKIC2, CXCR4, GPX4, LGALS13, HSPA4, ELK4, MGAM, ANTXR2, ZFYVE16, RALA, CYP2B6, CD59, P2RX1, ADORA1, GLP1R,
JAM3, PLA2G4A, DMD, EPHB2, ITGAL, ABCC8, COMP, NKIRAS1, RHO, PARP1, IRS1, TBX4, NOTCH2, MAPK14, EGLN3, MYLK, RASA1, RASL11B, MMP13, PDE1A, RNASEH2A, CHGA, TFRC, PDE1C, NID2,
CNN1, DDAH1, ACKR5, GM2A, ZBTB25, KLF5, TBX1, HGS, VIPR1, TGFBR1, ENPEP, CD9, F5, KCNQ4, NFATC3, SCPEP1, SIL1, CRHR2, CXCR2, HEYL, SIGLEC6, GREM2, PTGER1, F2RL1, AOC2,
PITX2, CCND1, PANX2, THSD7A, IL2, CYP4F3, NFKBIA, RBPJ, CXCL2, CSTL1, ARHGAP35, IKBKB, ABCB1, SGCD, AXL, CSPG4, RTN4RL2, NGFR, PTGES3, TIMP3, MLEC, CXCR3, ENO2, PPFIBP1, PGR,
SMAD3, TGFBR3, HRG, LPA, DCN, DES, RRAS, TRPM7, STK24, KLK1, RUNX2, CTH, BMP7, GDF2, NR1I2, ITGA5, EFNA3, STAB1, FZD1, CYC1, GLUL, STK10, KRIT1, MYCN, TGFBI,
TF, RBM20, FABP4, KCNK6, ATOH7, KCNJ11, TCF21, NKX2-3, APOB, APLN, PPFIA3, GRINA, ABCA1, TNMD, TGFB3, PDCD10, TPGS2, SMPD2, ANXA2, CASR, PLXNB2, GP6, TES, IL10, HTRA1,
PTPRB, ANXA7, HAND2, VAV1, TACR2, BDKRB2, GP1BA, ELANE, ROBO1, EMC3, IGF1R, AR, PPIA, CTBS, BDNF, IFT122, NTN1, CSF2, CNR1, ADORA2A, CCR2, PLOD2, NPHS1, SNF8, ITSN1,
GATA4, BGLAP, FGD5, MFAP5, TMPRSS13, MSN, PKD1L1, LGALS1, RAPGEF5, CHCHD4, EFNA4, VCL, HDGF, KCNA5, PAX3, NFAT5, BLVRA, PTGER4, PDE4C, TWIST2, ROCK2, ZMYM4, RPSA, FGF9, ZHX2,
ALOX12, ACTG1, LAP3, NR3C1, PGRMC1, MAPK8, TMEM11, ITGB3, SDC1, TIMP4, FLT3, HLA-B, CCL13, SLC16A7, DYNC1I2, DHX9, RNF135, ATF6, LEPR, PSMA7, STAT1, ELOC, SYTL4, CTSB, S1PR2,
F9, CDKN2A, IAPP, CX3CL1, CIMIP1, PROK1, MED17, TERF2, ARNT, ASCL2, F10, ANGPTL2, CTNND1, PPARD, MAP2K1, PTCH1, THBS3, CRIP1, ELP1, ITGB8, KLKB1, BSG, ST20, NTSR1, WT1,
PPBP, RGS2, AIF1, PAXIP1, ADA, CDK2AP1, NOXA1, MEOX2, RBMS1, DICER1, NR1H3, PTPRJ, PTPN3, SPARCL1

Gene set: vasculature
The blood vessels or arrangement of blood vessels in an organ or part. (BRENDA Tissue and Enzyme Source Ontology, BTO_0003718)
